Organism: Candida albicans SC5314
Source: Gene Ontology annotations
Aspect: molecular function
Evidence codes: IBA biological aspect of ancestor

Genes annotated directly (1):
- CAALFM_C501290CA (putative monooxygenase): enables, IBA

GO term: 3-demethoxyubiquinone 3-hydroxylase (NADH) activity
Catalysis of the reaction: a 5-methoxy-2-methyl-3-(all-trans-polyprenyl)benzoquinone + NADH + O2 = a 3-demethylubiquinone + NAD+ + H2O.
Identifier: GO:0160224
Synonyms: 5-methoxy-2-methyl-3-(all-trans-polyprenyl)benzoquinone,NADH:oxygen oxidoreductase (5-hydroxylating) activity
Parent terms: is a oxidoreductase activity, acting on paired donors, with incorporation or reduction of molecular oxygen, NAD(P)H as one donor, and incorporation of one atom of oxygen
